regulation of developmental growth (GO:0048638)
Caenorhabditis elegans, WormEnrichr library GO Biological Process GeneRIF

Set type: genes linked to the term through PubMed papers that mention both

Genes (120):
lin-17, lin-12, sma-10, ham-3, sys-1, mab-3, cebp-2, vit-2, nos-2, dpy-26, ain-1, sig-7, ced-9, vang-1, tald-1, daf-16, gdi-1, sox-2, pck-1, gld-2, lin-22, mir-35, rhgf-2, eff-1, unc-116,
sup-26, rab-10, srh-234, pab-2, lin-3, dpy-28, alg-5, nhr-8, sma-6, blmp-1, sorf-2, rpb-2, ced-3, let-502, rict-1, lin-42, ina-1, prdx-2, cebp-1, elli-1, dpy-27, ubr-5, lin-40, skr-1, dma-1,
sams-1, daf-28, elt-2, hda-1, csr-1, dbl-1, swsn-2.2, rab-5, xnd-1, daf-7, nhr-49, dyn-1, vgln-1, irg-7, let-7, ins-7, hlh-1, daf-2, svh-2, egl-1, unc-130, hsp-90, cdc-42, nos-1, rab-28,
fmo-2, sorf-1, rei-1, daf-12, vrk-1, let-418, sup-7, cmk-1, ssup-72, fkh-9, kpc-1, pals-39, hlh-2, skn-1, dre-1, wdr-23, tph-1, elt-7, rab-11.1, pyk-1, glp-1, glod-4, unc-3, smcl-1, dcap-2,
efl-1, top-2, hsp-12.2, cam-1, ain-2, ced-4, alg-1, hel-1, sod-3, pha-4, acn-1, pab-1, ets-4, pop-1, hlh-30, exc-9, mut-16, dcap-1, cdc-25.2, unc-129
